Disease: Acute myelomonocytic leukemia
Species: Homo sapiens
Database: DisGeNET, all sources
UMLS: C0023479
Class: Neoplastic Process

Score 0.3 or more (5):
MYH11, CBFB, KMT2A, FLT3, KIT

Score 0.1 to 0.3 (3):
- MLLT11 (MLLT11 transcription factor 7 cofactor)
- FANCB (FA complementation group B)
- SAMD9L (sterile alpha motif domain containing 9 like)

Score below 0.1, mostly text-mined (97):
RUNX1, CD38, KAT6A, CSF2, CREBBP, EIF4E, MYB, NPM1, OPN1LW, PAG1, PCBP4, ABL1, BCR, RUNX1T1, CD14, CEBPA, CSF3, GATA2, MCL1, MPO, NUP98, TNF, SEPTIN6, ACHE, AHR,
ALK, ATM, RUNX2, CCND3, CD6, CD19, CD34, CDC25A, CHRM3, CSF1, CSF1R, CYBB, DHFR, DNMT3A, ETS1, EVPL, PTK2B, FCGR1A, FGFR1, FLNA, FN1, FUT4, HLA-DMB, MNX1, SLC29A2,
HOXA9, HOXC5, HOXC13, HOXD11, HSPB1, HSPB2, IGF1, ITGAM, MDM2, MMP9, MUC1, NOTCH1, NRAS, PDK1, PLSCR1, MAPK1, PTPN11, RANBP2, RET, TFRC, TH, TP53, CXCR4, HRX, MLLT10,
HSPB3, ADIPOQ, CEBPZ, PRG4, NCOA2, SEPTIN9, LILRB4, SETBP1, KNL1, PRDM16, NSD1, TTTY15, DERL1, WDR76, TMEM132D, CCDC26, SIRPA, MIR223, NCF1, ALL1, CCAT1, MSE
